Organism: Homo sapiens
Source: DisGeNET, all sources
Class: Disease or Syndrome

Score below 0.1, mostly text-mined (9):
- TSLP (thymic stromal lymphopoietin)
- CAMP (cathelicidin antimicrobial peptide)
- SCT (secretin)
- TNF (tumor necrosis factor)
- NCR1 (natural cytotoxicity triggering receptor 1)
- PPIP5K1 (diphosphoinositol pentakisphosphate kinase 1)
- IFITM3 (interferon induced transmembrane protein 3)
- ISYNA1 (inositol-3-phosphate synthase 1)
- MAVS (mitochondrial antiviral signaling protein)

Disease: Human metapneumovirus infection
UMLS: C3874414
